Organism: Homo sapiens
Source: ChEA3 tissue library, all tissues
Content: genes co-expressed with the factor in samples of this tissue

Co-expressed genes (300):
PCBD2, ANKRD42, RADX, CT476828.20, SMIM10, DUX4L26, TRMT61B, CAPS2, LSM6P2, TCHP, CIAPIN1P, TUT4, AC112497.1, NFRKB, SACM1L, CT476828.21, CT476828.5, C1QTNF7, CCDC152, OBSCN-AS1, LMO1, NGLY1, ELOA3DP, RP1L1, UGDH,
ZNF567, AP4S1, ZNF566, LATS1, PNKP, ZNF189, INSRR, MTCO1P1, ZBTB8B, RP11-673D15.7, NUDT3, POTEB, UTP14C, CCDC144NL, CDC27P1, MCF2L2, AMOTL2, CCDC59, MPP4, DSCAM, PPP5D1P, USP17L9P, LDB2, RP11-307A17.2, RPS3A,
PPP4R2, OLA1P3, RP11-169L17.3, ZNF556, MPV17L, TSLIG3C, REXO1L2P, CA5A, E2F3, USP4, TRPV4, RP11-74M13.4, TMC2, CCDC38, HTN1, HCAR1, ZNF793, ZNF107, ZNF382, AGBL4, SLC25A16, FAM221A, RP11-455G16.1, WTIP, SAG,
SOX14, SLC35E3, RP11-153M7.3, AL023806.1, SLC14A2, SLC8A1, TRIM73, CCDC122, RP11-589M4.4, BMS1P17, C9orf85, RPF2, HERC2P8, TEX261, KCNG4, FOXD4L5, HERC2P5, RP11-10O17.1, AC008072.1, RPS6KA5, ACBD7, CCDC125, TRIM6-TRIM34, INO80C, PKD1L2,
ZNF8, CARD8, PEX26, C12orf43, PCDHA4, GRIK2, MRPS17, HELB, CSTF2T, C1orf167, BCAS4, OPRD1, ZBTB25, SLC9A4, RILPL1, HSPA12A, CYSLTR1, SHISA9, DUX4L19, CDKL5, RP5-1000K24.2, SPATA6L, LDHAL6CP, ZNF26, ANKRD30BP2,
ASPA, DAND5, CCDC30, AC010091.1, TMEM213, ZNF431, SEC14L6, NPFFR1, ZBTB8A, TOGARAM2, RP11-317B7.2, PDE6A, POLR1H, ARHGEF9, VAV3, C2orf81, CATSPERB, PRDM7, MORN3, ACOT11, GTF2IRD2, ZBTB34, AC110926.4, TCAF2, C4orf36,
AC156455.2, ZNF445, ASB3, KCNV1, CNKSR3, ADAMTSL3, AP002962.1, TMEM182, GLIPR1L2, SLC26A8, C15orf40, CYB5R5, KLHL33, SCO2, CFAP69, RP5-1022E24.6, ZNF713, TMEM212, PRKAA2, LHFPL5, KIAA2012, OR7D2, L2HGDH, ZNF839, ZNF761,
ABCA9, CLVS1, ZNF891, AC116050.1, ZNF670-ZNF695, GSG1, RP11-268I9.1, TMEM192, CATSPERG, SLC27A5, GPR137C, CSPG4P12, PLEKHD1, ZNF788P, HNRNPA1P54, LRRC57, HINFP, CCDC83, HTR3B, GABPB2, CFAP92, LINC02898, DEDD, KCNE4, ORC4,
C2orf92, ZNF347, ZC3H11D, WHAMMP3, ODF2L, ZNF674, GEMIN6, NMNAT1, MGAT2, DYNAP, METTL21A, MYLK3, RP11-586D19.1, KCNMB1, CFAP97D1, RP11-453N18.1, RP11-286N22.8, EFCAB12, ETF1P2, ZNF506, TRIM72, EXOSC1, RPP14, FAM47E, ZC3H12D,
EPPIN, KPNA5, BICD2, AL596220.1, HTN3, ZNF726, OPHN1, WDPCP, NXNL2, AC068279.3, TCF23, TEX35, RPAP2, EPB41L4A, CHST12, FBXO48, RP11-111M22.2, MGAT4C, DLEU1, ARHGAP28, C5AR2, P2RX5-TAX1BP3, ZNF383, ZNF850, PGBD4,
RPL9P7, ATP6AP1L, GNRHR2, INTU, AC010886.2, ZNF785, AGO3, SPINK9, ZNF675, CTD-2554C21.2, EFCAB3, ATP10B, EPC1, FAM241A, PIWIL4, ZNF70, ABCA5, KIR3DX1, CLN5, TTC7B, PCDHGA8, SLC35A3, B4GALNT2, TPH2, NUGGC,
HYLS1, CLN3, PRSS40A, BLOC1S2, ZNF470, TESPA1, RP1-274L7.4, GYG2P1, FOXL2NB, GTF2IP7, GDPD5, RP11-526A4.1, SLC22A25, ZNF791, XKR4, TCEANC2, USHBP1, ABCC9, RP11-568K15.1, U47924.6, GLB1L3, ZNF154, ZNF665, FRK, HTRA4

Transcription factor: ZNF844 (zinc finger protein 844)
